# ZXDC (ZXD family zinc finger C)

Organism: Homo sapiens
Source: ChEA3 tissue library, other lower GI
Content: genes co-expressed with the factor in samples of this tissue

Co-expressed genes (300):
KHNYN, CTNNA1, SUN1, ADAR, KDM3B, RAF1, COPA, TRAPPC10, CTDSP2, CTNND1, SEC24C, HNRNPUL2-BSCL2, ASXL1, ATP11A, BLTP2, WASH5P, PAN2, TRANK1, PSEN1, DCAF8, RBM33, DIDO1, NBR1, PARP4, LARP4B,
JOSD1, ARHGEF7, FLNB, A2M, CYFIP1, NUP98, KIAA1671, CMTR1, DNAH1, ARHGEF11, PRPF8, HECTD4, PPP4R1, KDM2A, MAML1, BTN2A1, MTMR4, KLF13, TMBIM6, PIGG, KMT2D, KANK1, PRRC2B, MAU2, MKRN1,
GCN1, MTOR, MTMR3, KDM5C, DLST, SPTAN1, MAPK1, TRPC4AP, SNRNP200, MBTPS1, TJP2, DIAPH1, SNX1, ZFYVE26, MAPK14, CERK, ITPR3, ECPAS, UNC13B, SGPL1, ACIN1, GTF2IP4, EP300, DDX42, CUL4A,
STAT5B, CHTF8, KIF3B, SEPTIN8, SIK3, ADD1, SETD3, NR2C2, RIPK1, LAMB1, STAT2, DAPK1, LRIG1, IST1, DNHD1, OSBP, CASC3, CNNM4, CRKL, ARID1A, AHNAK, PI4KA, ZZEF1, TSC1, MCM3AP,
GNB1, ZNF592, CNOT1, CYTH1, LGMN, ILRUN, EEF1A1, TET3, BCL2L2, POLG, ATP2A2, NPIPA1, ISY1-RAB43, SPEN, CALCOCO2, TRRAP, SENP3, CTTN, UBE3C, MADD, DIP2A, BRD1, IKBKB, ATXN1L, KIF13B,
HTT, KANSL3, GPBP1L1, MACROH2A1, USP19, TCF20, LPIN2, BECN1, JAK1, MARCKSL1P1, OBSCN, HERC2P2, ESYT2, SECISBP2, CCDC93, CALCOCO1, HERC2, KIF13A, VEGFA, ZBTB40, DDX23, UBR4, SETDB1, SRRM2, OR13E1P,
DHX8, GTPBP2, OXSR1, USF1, HNRNPL, ETS2, TBC1D3P5, FLII, DNAAF9, ABAT, ATRN, RP11-403I13.10, AMFR, PHF12, SMG7, UBC, PLEKHA7, MAN2C1, EXT2, NCSTN, MINK1, EIF4EBP1P1, AREL1, SMG5, HSPA8,
CTNNB1, INO80, DSP, EIF4EBP2, ACACA, ATP6V1B2, SUPT6H, MYORG, LENG8, ERGIC1, NSUN2, TSC22D1, CELF1, DHX38, PTPRF, YWHAH, KDM3A, ERBB2, ZDHHC5, TRIO, MOAP1, MFN2, FARP2, SHROOM3, PDE8A,
EP400, GABRE, UBR2, DYNC1H1, EEF2, DENND5A, MMS19, VPS13D, CRAMP1, CICP3, NSD2, EHBP1L1, ERBB3, RGP1, GSE1, GIT2, ARNT, LARP1, FAM86MP, FOSL2, ZC3H7B, MAST2, IGF2R, USP24, STARD9,
PTPRM, DCAF1, GOLGA3, ARID1B, IGSF3, TMEM164, MPRIP, WDR6, CC2D1B, WDR1, INTS3, SLC35E2B, PITRM1, BRPF3, FLCN, KIF1B, DUSP16, NOMO3, XPO7, TEP1, ABR, ALDH18A1, MBD1, NEK9, SP1,
ENTPD4, ATP9A, SPG11, DOCK9, SIN3A, SEC31B, HUWE1, RP11-958N24.1, RNF213, TSPOAP1, MARF1, PRR14L, SMAD7, CPSF7, GPR107, ARPIN, TMBIM1, HDLBP, EPG5, COPB2, FYCO1, MARCHF8, NSD1, PEX5, CTC-435M10.3,
RP11-40A7.2, CRY2, NDRG1, TBC1D1, ATP1A1, SRCAP, RREB1, CAPN2, TUFT1, TMEM131, DDX47, STAT6, AKAP8L, ZNF862, CCAR2, CDC42SE1, ARFGEF2, SVIL, KDM4C, F11R, AFG3L2, ALS2, FAM219B, DDB1, NHSL3
